GO term: negative regulation of cytoplasmic pattern recognition receptor signaling pathway
Species: Macaca mulatta
Database: Gene Ontology annotations
Description: Any process that stops, prevents, or reduces the frequency, rate or extent of the series of a cytoplasmic pattern recognition receptor signaling pathway.
Identifier: GO:0039532
Synonyms: negative regulation of cytosolic pattern recognition receptor signaling pathway
Parent terms: is a negative regulation of immune system process; is a regulation of cytoplasmic pattern recognition receptor signaling pathway; is a negative regulation of intracellular signal transduction
Regulates: negatively regulates cytoplasmic pattern recognition receptor signaling pathway
Child terms with annotated genes: negative regulation of toll-like receptor 3 signaling pathway (3); negative regulation of toll-like receptor 9 signaling pathway (5); negative regulation of MDA-5 signaling pathway (4); negative regulation of RIG-I signaling pathway (8); negative regulation of nucleotide-binding domain, leucine rich repeat containing receptor signaling pathway (4); negative regulation of inflammasome-mediated signaling pathway (15); negative regulation of cGAS/STING signaling pathway (16)
Aspect: biological process
Evidence codes: IEA electronic annotation

Genes annotated directly: involved in, IEA (7):
- ITCH (itchy E3 ubiquitin protein ligase)
- MARCHF5 (membrane associated ring-CH-type finger 5)
- RNF39 (ring finger protein 39)
- SEC14L1 (SEC14 like lipid binding 1)
- TARBP2 (TARBP2 subunit of RISC loading complex)
- TAX1BP1 (Tax1 binding protein 1)
- TNFAIP3 (TNF alpha induced protein 3)

Further genes annotated to more specific terms (50):
AARS2, ABHD17A, ABHD8, AKT1, AURKB, C1QBP, CPTP, DHX58, ENPP3, ERBIN, F2RL1, FAM120A, FBXL2, GPATCH3, GRAMD4, HSPA8, LYPLAL1, MEFV, NLRC3, NLRX1, NPLOC4, OGT, PARP1, PCBP2, PELI2,
PLD3, PPP6C, PPT1, PRKDC, PRMT5, PTPN22, PTPRS, PYDC2, RAB7B, RIOK3, RNF125, RNF170, SMPDL3A, SPSB3, TKFC, TREM2, TREX1, TRIM11, TRIM65, UFD1, USP18, ZDHHC12, ZDHHC18, ZNFX1, ZNRF4
